# GOBP_REGULATION_OF_RNA_STABILITY

Organism: Mus musculus
Source: MSigDB 2026.2.Mm, GO biological process

regulation of RNA stability

Members (219):
Adarb2, Ago1, Ago2, Ago3, Akt1, Alkbh5, Ang, Ang2, Ang4, Ang5, Angel2, Apex1, Apobec1, Arid5a, Axin2, Boll, Brf1, Btg2, Cacng7, Calcr, Caprin1, Carhsp1, Celf1, Cfap161, Cirbp,
CK137956, Cnot1, Cnot2, Cnot3, Cnot4, Cnot6, Cnot6l, Cnot7, Cnot8, Cnot9, Cpeb3, Cryz, Csdc2, Csde1, Cul4a, Dazl, Dcaf12, Dcp1a, Dcp1b, Dcp2, Dcps, Ddx49, Dhx36, Dhx9, Dicer1,
Dis3l2, Dkc1, Dnd1, Dxo, E2f1, Eif4enif1, Elavl1, Elavl4, Epha4, Fam76b, Fastk, Fastkd1, Fastkd2, Fastkd3, Fastkd5, Fbll1, Fmr1, Fto, Fus, Fxr1, Fxr2, Gdnf, Gigyf2, Gtsf1, Helz,
Hnrnpa0, Hnrnpd, Hnrnpu, Igf2bp1, Igf2bp2, Igf2bp3, Ikbke, Jak2, Khnyn, Khsrp, L1td1, Larp1, Larp4b, Lin28b, Lsm1, Mapk8, Mapk9, Mapkapk2, Meioc, Mettl1, Mettl14, Mettl16, Mettl3, Mettl4, Mex3d,
Mir144, Mir196a-1, Mir196a-2, Mir196b, Mir451a, Mir451b, Mir466l, Mlh1, Mov10, Mtor, Myd88, Naf1, Nanos1, Nanos2, Nanos3, Nicol1, Nlrp5, Noct, Npm1, Nrde2, Nsun2, Nynrin, Pabpc1, Pabpc4, Pabpn1,
Pabpn1l, Paip1, Pan2, Pan3, Parn, Patl1, Patl2, Pcbp4, Pde12, Phax, Pias4, Piwil1, Piwil2, Piwil4, Plekhn1, Plxnb2, Pnldc1, Pnpt1, Prrc2a, Prrc2b, Pum1, Pum2, Qki, Rbm10, Rbm24,
Rbm33, Rbm38, Rbm46, Rbm47, Rbx1, Rc3h1, Rc3h2, Rida, Rnasel, Rnh1, Rock1, Rock2, Samd4, Samd4b, Scgb1a1, Secisbp2, Senp1, Sgms1os1, Slc11a1, Slfn2, Srsf1, Stat3, Syncrip, Taf15, Tardbp,
Tbrg4, Tent4a, Tent4b, Tent5a, Tent5b, Tent5c, Tent5d, Thrap3, Tirap, Tnfrsf1b, Tnrc6a, Tnrc6b, Tnrc6c, Tob1, Traf2, Traf3ip2, Traf5, Trdmt1, Trim71, Tut1, Tut4, Tut7, Upf1, Vegfa, Vim,
Vip, Wdr4, Ybx1, Ybx2, Ythdf1, Ythdf2, Ythdf3, Zar1, Zc3h12a, Zc3h12b, Zc3h12c, Zc3h12d, Zc3h14, Zc3h18, Zcchc17, Zfp36, Zfp36l1, Zfp36l2, Zfp36l3

Exact source: GO:0043487
